Organism: Danio rerio
Source: Gene Ontology annotations
Aspect: biological process
Evidence codes: IGI genetic interaction; IMP mutant phenotype

Genes annotated directly (6):
- neurod4 (neuronal differentiation 4): acts upstream of or within, IMP PMID:12890499
- nkd1 (NKD inhibitor of WNT signaling pathway 1): acts upstream of or within, IGI with ZFIN:ZDB-GENO-071130-2, ZFIN:ZDB-MRPHLNO-071203-3 PMID:17689523
- shha (sonic hedgehog signaling molecule a): acts upstream of or within, IMP PMID:16502420
- smo (smoothened, frizzled class receptor): acts upstream of or within, IMP PMID:16502420
- vangl2 (VANGL planar cell polarity protein 2): acts upstream of or within, IMP PMID:16502420
- wnt11f2 (wnt 11, family member 2): acts upstream of or within, IMP PMID:15996547

Further genes annotated to more specific terms (1):
- htt (huntingtin)

GO term: neural plate morphogenesis
The process in which the anatomical structures of the neural plate are generated and organized. The neural plate is a specialized region of columnar epithelial cells in the dorsal ectoderm that will give rise to nervous system tissue.
Identifier: GO:0001839
Parent terms: is a morphogenesis of embryonic epithelium; part of neural plate development
Child terms with annotated genes: neural plate formation (1)
